# PMC2976339__F5

Organism: Homo sapiens
Source: Harmonizome dataset PFOCR Pathway Figure Associations 2023
Set type: pathway

Gene expression within cluster MCL2 is enriched in genes affecting NK cell-mediated cytotoxicity (Pathway Figure Optical Character Recognition, )

Genes (11):
HLA-C, IMPACT, HLA-B, SYK, BID, LAT, ZAP70, HLA-E, CASP3, FAS, SHE

Study: PMC2976339
Link: https://pfocr.wikipathways.org/figures/PMC2976339__F5.html
